Organism: Canis lupus familiaris
Source: Gene Ontology annotations
Aspect: molecular function
Evidence codes: IEA electronic annotation

Genes annotated directly (2):
- PRKDC: enables, IEA
- ATM: enables, IEA

GO term: DNA-dependent protein kinase activity
DNA dependent catalysis of the reaction: ATP + a protein = ADP + a phosphoprotein.
Identifier: GO:0004677
Parent terms: is a protein serine/threonine kinase activity
